GO term: L-glutamine:D-fructose-6-phosphate transaminase (isomerizing) activity
Species: Xenopus tropicalis
Database: Gene Ontology annotations
Description: Catalysis of the reaction: D-fructose 6-phosphate + L-glutamine = D-glucosamine 6-phosphate + L-glutamate.
Identifier: GO:0004360
Synonyms: glucosamine-6-phosphate isomerase (glutamine-forming) activity; glutamine-fructose-6-phosphate transaminase (isomerizing) activity
Parent terms: is a amino acid transaminase activity
Aspect: molecular function
Evidence codes: IBA biological aspect of ancestor; IEA electronic annotation

Genes annotated directly (2):
- gfpt1 (glutamine--fructose-6-phosphate transaminase 1): enables, IEA; IBA
- gfpt2 (glutamine-fructose-6-phosphate transaminase 2): enables, IEA; IBA
